Set: ZCCHC6 human tf ARCHS4 coexpression
Species: Homo sapiens
Database: Enrichr library ARCHS4 TFs Coexp
Set type: genes whose expression correlates most with the named gene across public RNA-seq samples
Resource: http://amp.pharm.mssm.edu/archs4

Genes (299):
AC004987.9, AC130709.1, ACKR5, ACSBG2, ACTL7A, ACTL7B, ACTRT2, ADAM6, ADGRE3, AKAP13, AKAP4, AL121578.7, ALMS1, ANKRD30BP3, ANKRD44, ANTXRL, AP000769.1, APOL6, ARHGAP26, ATM, ATP11B, ATXN7, BACH1, BPIFA3, C10orf120,
C10orf62, C11orf42, C16orf78, C16orf82, C20orf141, C20orf173, C21orf140, C2orf78, C3orf22, CABS1, CALR3, CAPZA3, CBY2, CCDC185, CCDC188, CCDC196, CCDC54, CCDC63, CDK11A, CFLAR, CHD2, CHMP4BP1, CIMAP1D, CLEC7A, CPAP,
CR1, CRISP2, CST13P, CTA-246H3.8, CTAGE1, CTB-134H23.2, CTD-2008P7.6, CTSS, DDX60L, DNAJB8, DOCK11, DOCK2, DOCK5, DOCK8, DPYD, DRICH1, DUSP21, ELOA2, EPB41, ERBIN, EVX2, FAM153A, FAM186A, FAM187B, FAM238B,
FBXO39, FCN1, FGL2, FNDC8, FPR2, FSCB, FYB1, GARIN1B, GARIN2, GARIN3, GARIN4, GARIN5B, GARIN6, GCA, GIGYF2, GLT1D1, GOLGA2P6, GOLGA5P1, GOLGA6B, GOLGA6C, GOLGA6D, GOLGA6L10, GOLGA6L2, GOLGA6L22, GOLGA6L3P,
GOLGA6L5P, GOLGA6L7, GOLGA8F, GOLGA8G, GOLGA8O, GOLGA8T, GTF2IP12, GTF2IP20, GTSF1L, GVINP1, H1-7, H1-9P, HLA-F, HOMER2P1, HOMER2P2, HSFY1P1, HSFY2, HSPA1L, IGF2R, IQCF4P, IQGAP1, JAK2, JAML, KDM7A, KIF2B,
LELP1, LIPN, LOXHD1, LRRC37A11P, LRRC37A3, LRRC37A4P, LRRC37A6P, LRRC74A, LRRK2, LRTM3, LYST, MCL1, MCTP2, MEFV, MNDA, MROH5, MS4A14, MTND5P24, MXD1, NAMPT, NCF2, NIBAN1, NPIPB4, NSUN4, NT5DC4,
ODF1, OR2H1, OR7E101P, PARP14, PARP8, PCNX1, PCSK4, PLXNC1, PPP1R2C, PRM1, PRM2, PRM3, PRNT, PRR30, PRSS37, PRSS58, PTPRC, PTPRJ, RAD21L1, RASSF2, RESF1, RGPD3, RGPD8, RGS22, RIPOR2,
RNF133, RNF148, RNF149, RNF151, RP11-100G15.12, RP11-104H15.12, RP11-114H24.2, RP11-1379J22.7, RP11-160C18.2, RP11-206L10.2, RP11-244K5.6, RP11-249L12.1, RP11-24M17.5, RP11-266L9.3, RP11-274B21.2, RP11-294C11.11, RP11-384K6.6, RP11-402G3.5, RP11-403F21.4, RP11-404K5.2, RP11-457D20.2, RP11-483E23.2, RP11-486O13.5, RP11-526D8.7, RP11-527L4.9,
RP11-566K19.5, RP11-578F21.4, RP11-613H2.1, RP11-632K20.6, RP11-69H7.2, RP11-727F15.14, RP11-798K23.3, RP11-814E24.3, RP11-848G14.5, RP11-91K8.4, RP11-925D8.3, RP11-98J23.1, RP13-254B10.1, RP4-576H24.2, RP5-860F19.8, SEPTIN4, SETX, SIRPD, SLFNL1, SMCP, SORL1, SOX30, SPACA4, SPANXN2, SPANXN5,
SPATA20P1, SPATA3, SPATA31A1, SPATA31A3, SPATA31A5, SPATA31C1, SPATA31C2, SPATA31D1, SPATA31D3, SPATA31D4, SPATA31D5P, SPATA31E1, SPATA31F1, SPATA31F2P, SPATC1, SPEM1, SPEM2, SPPL2C, SPZ1, SRRM5, SSH2, ST6GALNAC2, STEAP4, STK4, SUMO1P1,
TBATA, TBC1D26, TBC1D28, TBC1D3, TBC1D3B, TBC1D3F, TBC1D3G, TBC1D3P1, TCP11L2, TEKT5, TEX44, TEX55, TLR1, TLR2, TLR4, TLR6, TLR8, TMCO5A, TMCO5B, TMEM154, TMEM191C, TMEM31, TNP1, TNP2, TPD52L3,
TPPP2, TRANK1, TRIM17, TRIM42, TSKS, TSPAN16, TSSK1B, TSSK2, TSSK6, TTLL8, TXNDC2, U51561.1, UBE2U, UBL4B, UBQLN3, UBQLNL, USP15, UTRN, VN1R32P, VNN2, XRN1, ZDHHC19, ZFC3H1, ZMYND15
